Transcription factor: ZNF474 (zinc finger protein 474)
Species: Homo sapiens
Database: ChEA3 tissue library, endocrine glands
Content: genes co-expressed with the factor in samples of this tissue

Co-expressed genes (300):
CTC-441N14.4, POU5F1P3, ZNF8-ERVK3-1, RP11-3K24.3, GJA1P1, PRPF3, CHUK, AC073052.1, PROCA1, RP11-157K17.5, RBM14-RBM4, CIMAP1A, AC000078.5, BTBD10P2, SLC10A1, ZNF586, RGS17P1, H3C6, MARK2P8, TTC24, OR2K2, BNIP3P39, TRIM80P, HELQ, SLC7A5P2,
RP11-90E9.1, ATF1, CNOT4, AC005077.8, ELL, FCF1P1, CDC42P1, LONRF2P2, SLU7, LRRC53, AC026954.6, RNF39, RP11-54F2.1, RP11-382B18.3, H2AC10P, MYADML2, PTBP2, AC003002.4, CH17-124M20.1, MFRP, ZNF324B, BPIFA4P, MXD1, SETP3, RP11-573M3.3,
TMPRSS11E, HNRNPCL3, RP11-554D15.2, ADRB2, CRCT1, RP11-720N19.1, GTF2F2P2, CYCSP26, PITX2, RP4-791K14.2, OR10AE3P, RP11-849F2.7, AC067940.1, HNRNPCL4, SAXO1, TGM7, RP11-311D14.1, SUPT20HL1, RP11-343C2.10, TLK1P1, SOX21, GNAT2, PPDPFL, ZNRF2P3, AL022578.1,
APOA5, PXT1, FAM74A3, H4C16, BCRP8, AC011295.1, ZNF263, TMPRSS5, CLCA1, ADAM20, RLF, DMRTA1, SOX2, ANKRD34C, KLHL38, LNP1, KLF1, AC004980.7, DIPK1C, RP11-259G18.1, PMS2P7, C5orf34, SLC25A25, RPL12P24, PCF11,
RP11-723O4.6, TRAV10, DEFA4, TET2, SGCG, CCR10, ROPN1, SMR3B, RP11-475E11.9, PMS2CL, H2AC12, FXYD3, ZC3H11B, TEX10, VN1R81P, RP11-797J4.1, TAF2, BEST3, LATS2, SLFN12, KDM6A, MEX3C, DNAJB4, TCF24, TBC1D23,
GEM, PPP1R15A, WRAP53, RP11-456P18.2, POU5F1P4, MAP3K19, RP11-336N8.3, TRBV10-3, RP4-614C10.1, MAB21L1, RP3-472M2.2, RB1CC1, ZNF300, KCNE4, SRFBP1, HRCT1, SAMD8, CHD2, SOX3, RP11-383G6.4, FBXO39, REM2, HDX, APOA4, CREB5,
VCPKMT, FERRY3, TP53INP1, ZFYVE26, CERS3, MED26, AP5Z1, FOXA1, RP11-392O18.2, RASAL2, TET3, MYSM1, PPM1D, AC004076.9, DIP2B, RP11-18B3.3, G2E3, TREHP1, ADNP2, DDX6, CTD-2006C1.10, ARL5B, GPHRB, ZNF317, U91328.2,
SBNO1, YY1AP1, TRAF6, ZNF79, HSD11B1, UBR4, MFSD8, RBM24, RPL12P2, CAPNS2, ATP6V0D1, WDR26, SLC19A2, RP11-211G3.2, CHRM4, LZTFL1, TNKS2, HOXA13, INTS6, KDM5B, CREBRF, ZNF207, ZNF35, FNDC11, FHIP1A,
TRPM7, HRH1, FBXW7, MYPN, FUBP1, SNX8, JMJD1C, DLX2, CAV3, AC006355.3, HDC, ADGRF3, KLHL24, GPBP1L1, CHM, AC003002.6, POU4F3, CLC, LY96, RAB9BP1, NPM1P24, RNF185, UBR5, FREY1, KYAT1,
ATG14, ATP6V1C1, WDR49, HMGB1P7, TULP1, POU2F1, UCP3, OVGP1, KPNA4, RP11-737O24.3, RP11-417N10.3, GABPB1, ATP8A2P2, CTD-2006C1.13, PRDX3P3, RP11-393I2.2, NPM1P26, CSF3, FXYD1, TRHR, ASXL2, RP11-767N6.2, CTD-3222D19.2, TNMD, ARHGAP11B,
HEXB, CBL, KCTD4, SNAPC1, AC004945.1, H3-7, HNRNPC, OSTM1, ASH1L, ZFYVE1, UAP1L1, ARIH1, NEMP1, CCNH, TNFAIP6, OGFOD1P1, HELZ, NOC3L, ANKRD34A, REC114, LEMD3, RPL21P121, MARK2P17, HMGB1P14, TSC1,
SLC23A1, IQCJ, SIRT1, SRP72P2, UBXN7, LTN1, NEU1, TBC1D22B, SPRTN, SOX10, B3GNT5, AFF4, AMOTL2, SLC12A6, H3C1, RBM15, RFESD, SLC35F4, ARL8B, CDC42SE1, KIDINS220, QRICH1, H2BC15, RP11-45M22.4, TRAV26-2
